# BHLHE22 (basic helix-loop-helix family member e22)

Organism: Homo sapiens
Source: TFLink, small- and large-scale evidence

Targets (1158):
ADAT3, NEK8, FHL2, MS4A14, CAB39L, SLITRK5, PRKAR1A, CLCN2, GLT1D1, NAIF1, SREBF2, MYO5C, TESMIN, PPP1R16B, FBXO6, THOP1, USP32, DNPH1, LCE3A, MARCHF6, CFAP251, LRFN4, YDJC, MADCAM1, NRIP2,
RAB35, KCNA2, GM2A, FGD4, GNB1, TMEM187, ATG4D, NIBAN3, ANKRD28, POLR3B, TREML2, PDCD6IP, IL6R, PUS7, RAB3IP, INPPL1, FBRS, TTC13, SRSF3, TCIRG1, MNAT1, LFNG, TIPIN, MCRIP1, PDP2,
PTPRG, MRPL11, CSDC2, ZMYND8, SLC25A24, NEDD9, CD300H, LSP1, UHRF2, TCN2, IER5, TMEM210, PRKD2, GLT8D1, OST4, GNG8, SLC39A10, DLX2, NAA40, ZNF740, INAFM2, TXNDC12, BSG, LRMDA, KMT2E,
GSAP, MAN1B1, TACC3, ANKS3, KLHL7, FICD, PIK3R5, LTF, AP5S1, MAN2C1, TNNI2, INO80E, DRC4, SLC32A1, CYBA, DYNC1H1, LGALS1, NOXA1, PRDM1, SERPINI1, LCN6, SERPINB10, APRT, INTS9, IL5,
MRTFB, TIFA, CCDC88B, UBC, PPP1CC, DCAF5, CKAP2, E2F3, SURF2, TRERF1, RAB3A, BMP8B, GRB2, SSTR2, SLC10A7, KLF16, REPIN1, CFAP96, GAS1, TRMT61B, PFN1, DENND5B, SLC38A10, ITGA2B, SETDB2,
IL2RB, CXCL16, CIDEB, S100A2, ADRM1, ARAP2, ZMYND15, BCL7A, CD151, CD2AP, PTCRA, SLC22A13, UBXN2A, MCF2L, YTHDF1, C15orf62, ABHD14A, HPF1, GLDN, SLC22A11, ANP32B, EVC, SKIL, MBOAT1, LIME1,
PEA15, ABCB10, DISC1, ZFP62, MED4, ANTKMT, EP400P1, SH2D3C, PTPN23, EPS8L2, CLTC, APPL1, PRKAG2, RBM6, TERF2, KLHL27, AHNAK, PCMTD1, ZNF133, ZNHIT1, BICRAL, FADD, ACOX3, REEP6, RGS9,
ATP5MK, ACP5, RBM10, SNX18, AKR1B15, STARD13, FBXW7, STXBP1, ADGRE3, SCN9A, YARS1, CLIC4, TLE6, PLEKHG2, HDDC3, PIGX, TM6SF1, WNT10A, FANCC, BCAT2, RNF149, CTSA, ALDH1L2, USP38, STX11,
SLCO3A1, SMARCD2, CNPY3, NTSR1, PACSIN1, CLTB, FBXL17, WIPI1, ZAR1L, IFNLR1, TESPA1, SLC26A6, DST, ETF1, PPP1R9B, NRN1, UFSP2, HES6, ACTN3, FOXS1, RBM38, RNF223, KCNQ3, SNX31, MAFA,
TUBB4B, SGTA, LAMA5, HESX1, MYL6, BCAS4, TRIP4, GRK1, SMIM13, HNRNPC, CD300C, C11orf68, VAMP8, KCTD12, NUBPL, FCHSD2, MYO18A, NCAPG2, BHLHE40, LYN, UBE3C, MTMR4, GSK3B, TMEM116, NUP160,
POLDIP3, NPW, TNFSF9, TOR4A, SP7, ZBP1, AP5B1, MNS1, ARL2-SNX15, SLC6A6, DPY19L4, MTX1, SLC17A7, CCDC116, SLC33A2, GRIN2C, GGT7, ATP6V0C, POMT2, UNC13D, SIRT1, UBIAD1, PIAS4, ZP1, IGF2R,
TM7SF3, SFT2D2, ANXA9, PLEK, INSIG1, NAA20, ANKRD13B, RAB32, PTGIR, AGPAT3, STRBP, VPREB1, RNASEH2B, DAP, ANGPTL2, PWWP2B, SLFN13, RCOR2, LRRC36, MTIF3, APBB1IP, THAP1, CALHM1, ACSL6, IL1R2,
ATRNL1, PDIK1L, BBS10, MED18, HCFC2, TNFRSF17, RAB42, TYROBP, RAI1, ADGRA2, CD300LD, CD72, TRDJ1, LY75, SEMA4A, ZSWIM9, RCSD1, PDGFB, ZFPM2, DIXDC1, SPMIP3, CCDC6, EPB41, PIK3AP1, SFT2D1,
F3, CYREN, LRRC26, SPATA2L, SLC1A4, MXD3, ADGRG5, TUFT1, PITRM1, POU2F2, TRPT1, PLCG2, MARK4, NDRG2, LAMP1, TIFAB, MED31, MPDU1, RO60, CCDC88A, CFAP184, CYP26C1, ABHD12, AP1G1, GSPT1,
PAPSS1, PLBD2, ZFTRAF1, RAD9A, ADK, PJVK, RHBDF1, DRAP1, PARD6A, CPEB4, JPT2, KLHDC9, RAMP1, CDH17, IQCH, CARHSP1, TMEM131L, DNAJC30, PSMD3, PTPRCAP, GCC1, PDXK, ZDHHC21, MYO9B, UBA6,
NDUFA9, PTPN6, TEX36, LNPEP, PSMD11, RANBP3, TEX44, IGLJ5, FERMT3, H4C1, MAP3K12, CXCR3, THAP6, SIPA1L2, FKBP2, GUCY2D, OXT, FUT2, TP53I13, TSTD1, IGFLR1, HCK, MFNG, CDKN1B, CLSPN,
ADPRS, OCSTAMP, TCP11L2, SLC15A4, CATSPERQ, ATP13A2, ITIH1, FOXN2, PRKCB, UNC93B1, ATP8B2, CXXC5, RNF11, GMDS, PLD6, SLC75A1, CLPS, COXFA4, GTF2I, F2RL3, TRIM65, CLP1, TRDV3, TRAF4, CERK,
OGDH, TNIP1, TXN, ME1, TRAPPC9, AVPR1B, EEF2K, BMP8A, ARID2, MUC1, ACD, THRAP3, ENKD1, FASN, CDK9, EXOSC6, GPR33, C11orf24, PCYT2, LHX3, USP9X, OSM, LEFTY2, HBS1L, DENND3,
IL17RA, BICDL1, E2F2, AVPR2, RUSC1, NUMBL, GALNS, MX2, ZBTB1, ALDH3B1, CIDEC, ELF2, DENND2A, HEMK1, TMEM117, VEZF1, CDH1, MARCHF7, OR2AG2, ITGAX, KLHL22, GAREM1, CLIC3, UBALD2, TGFBR2,
ATAD2B, MSANTD1, KLRK1, TFAP4, NFATC3, EIF4H, PALB2, USP3, SNAI3, ZBTB18, SIRT5, MYOF, KLHL36, NLRC3, MPRIP, AVEN, CAMP, MAP1LC3B2, CTRB2, EIF3K, GLT8D2, EEF1A1, CENPU, H2AC20, SLC25A25,
DEF6, LMBR1, CLMB, CD84, PLA2G2D, GSTP1, PRDX2, TRIB3, MS4A4A, USP19, PTDSS2, NIPBL, BHLHA15, GPR39, IGKC, ASCC1, MMP25, KAZALD1, TSEN15, SLC11A2, RAD51, ARID3A, EHBP1L1, TP53BP1, PSMC3IP,
ALCAM, CORO1B, SLC2A8, FYTTD1, ITGAM, PACC1, KLHDC4, CITED2, TNFRSF6B, PRAM1, SH2B3, EPHA1, WWP2, ARFRP1, ACY1, MED26, IGLV6-57, ZEB1, UBE2J2, DCLRE1C, GINM1, GAPT, TMEM14B, ADORA3, STAP1,
RHEX, KRI1, SNN, FCAMR, OXCT1, CD37, ID1, MTSS2, WDR5B, SPSB2, CRKL, STIM2, RPS5, CAPRIN2, CMTM3, GLI1, SLC25A10, NME3, KCTD7, BTBD19, SRSF4, HCN2, TRAF6, NARS1, MDS2,
DRC10, NPPC, DGKZ, PYCR2, SCAMP1, RBL1, ZBTB47, KANSL1L, RGS7, TRIB2, HERC5, NOL8, UROD, PPP2R5B, CNR2, FGFRL1, SUPT16H, SMKR1, HPS4, CABLES2, HS3ST3B1, GDF15, LIG1, BST2, EPSTI1,
BCAN, SH2B2, CAMSAP2, KIF21B, RALGPS1, BTF3L4, PRDX5, ARL15, DNAJB2, S1PR5, YKT6, INKA1, TNFRSF1B, CA11, MTF2, BARHL1, LRP5, SGCE, BMP2K, OR10T2, F11R, VPS9D1, SSX2IP, MAPK8IP3, TM7SF2,
CHRNE, EGLN2, MVP, MYCL, TWF2, ERCC1, PTGER4, TFCP2L1, FBXO10, PIERCE2, MKNK2, TEF, BGLAP, CALML4, COP1, HSP90B1, OSBPL5, DUSP22, FAM78A, MALT1, SBNO2, IRF5, IGLV11-55, EEF1G, MLYCD,
RNF186, BST1, PIWIL2, MLEC, STARD10, CRELD1, HTR5A, HMGN2, ID2, TICAM2, ANXA11, POLG, MYBPC2, CALR, PTPN12, ARF3, USP4, MBTPS1, TRDV2, AARSD1, KRT13, CCNB1, PEX13, IGLV3-10, SEMA4C,
TNFRSF18, S100B, MS4A7, MYO7A, CBLL1, DCTN5, PDCD10, SAPCD2, TPMT, CEP19, SLC60A2, AKAP1, CCDC30, PLAGL1, SPRED2, PNPLA1, KRT80, TRMT61A, RTN4, MTG2, TGFB1, MARCKSL1, TRNAU1AP, IL18BP, PEPD,
FCRLA, IL7R, VPS13C, ABR, GNLY, NPDC1, GPR162, NABP1, MRPS34, ANKRD53, ALKBH4, OSGIN2, SLA2, MMP23B, NXF1, CPSF1, PCLAF, ZC3H7B, IKZF3, PTEN, BAIAP2L1, ARHGAP45, MPG, SIRT6, HOMER1,
NDUFA11, SELPLG, ASPSCR1, YAF2, ZFYVE26, INTS15, TTF2, HERPUD1, DNMT3A, MAP3K21, TUSC2, KLHL33, WDFY4, NRROS, SPAG8, AFF4, BORCS5, FA2H, INTS1, GBGT1, CYP26A1, RNASET2, SFMBT1, ARL5C, UGGT1,
PPHLN1, PRADC1, LCK, MEF2B, IQGAP2, TBC1D10C, MED13, JAZF1, ORMDL3, CCS, PLD4, DHFR, CHPF, SSPOP, MISO1, RPS20, P4HB, CEP68, MSMP, NDUFB7, MYO5B, MPC1L, RAB18, ODC1, MOSPD1,
SLC7A6OS, APBA1, TUBA4A, FLT3, BNIP3L, CALHM2, ATP2B4, ARV1, SLC8B1, ARAP1, CEP97, GEMIN7, BUD13, PLCL2, TMEM80, ITGA7, STK38, ADCK2, RHOF, TMCC3, NXPH4, IPMK, PLEKHD1, NAT9, AP4B1,
TDP2, H3C1, SRRD, SCIMP, OGG1, RAB11FIP1, ACAD9, NINJ1, RGS16, LAPTM5, NEK2, NUDT17, PDE8A, SPATA25, AARS1, FCER1G, UPP2, ZP3, LRRC8D, VSIR, CFAP20, STK25, IZUMO4, INSR, LARP1B,
SECTM1, USP36, KDM7A, EZR, DROSHA, SLC9A7, N4BP2L1, MAFK, DAPK3, TLNRD1, PARD6B, TTYH2, PARP9, MORN1, EFR3B, METTL9, SLC25A4, TMBIM6, NEURL3, TSC22D1, ELK3, SNAI1, LRRC14B, TMEM183A, BRD9,
PICK1, DEF8, SETD1B, ACBD5, C2orf76, CCDC183, TMEM198, ROCK1, CYP19A1, NHLRC2, SEL1L3, ZNF497, NPPA, PDCD11, MDM2, DLL3, GPX2, ZBTB7B, HMHB1, MBP, ARSI, CTU2, ATP2B1, PSAP, H1-10,
TLR9, GRIN3B, ATOSA, SECISBP2L, MYO1D, IL17C, CNDP2, A2M, DBI, IL21R, DEPP1, INSRR, H2BC3, ERBIN, NOL12, RGS2, NCBP3, ABCA7, TMC6, RPS3A, RPL18A, MYBL2, ESRP2, SFTPB, LSM7,
LRRC1, SCAI, TNFRSF11A, SH3BP1, DYNLT4, CCDC102A, IFNAR2, CADM4, DYNC2I1, ASPH, ABHD18, DPEP1, DSCAML1, ZNF467, NUTF2, CLCNKA, ADNP, PPP1R13B, LTC4S, PPP1CB, FHIP1A, CARNS1, GPR108, CAMSAP3, CD99L2,
NPEPL1, EPB41L5, MYO1F, IGLL1, LYVE1, RAPGEF3, GZF1, SLC29A1, CGAS, RER1, RPA3, FZR1, PCF11, PRMT2IP, TAF3, NCR2, NSUN5, HCFC1, ATP2A1, TESC, DNASE2, TINCR, SCAMP4, APOC2, STRADA,
MYBBP1A, TMEM129, PLEC, TIGD2, NHLRC3, LIMK2, GORASP1, GCHFR, CTC1, THSD8, SERPINE1, TSSK2, MAPK1IP1L, KCNH2, ANKRD33B, RAB4B, PGAM5, NDUFA12, ACVR1, NIBAN2, CEP104, ICE1, TMEM169, CYP2W1, INCA1,
NADK, ATXN1, PROC, MYMX, RAP2B, TP53BP2, CAPN10, RAG1, ZNF556, ARL2, PARK7, FBXO41, IL40, TESK1, GGT6, DHX57, SEMA3C, USP33, NCOR2, KIF1C, SHMT1, PPP2R5A, DNER, TRIM37, OPRL1,
SLC38A12, MRPL28, STAT5A, TBCC, BAD, RAB19, TBC1D10B, DLEU1, LTB4R, PISD, CPSF7, TTC39B, DHTKD1, ACOT13, PPP6R1, CCRL2, ELMO1, CTRB1, ROR2, KCNJ12, CBFA2T3, FGD2, MRPL46, B4GALT1, DDHD1,
ITPKB, MED10, EXD3, MAP2K1, TALDO1, CNIH2, EXD2, MARCO, EMC10, CLEC4C, DFFB, GALNT4, BLNK, RGS5, PCP2, CISD1, MKLN1, PTK6, ABHD11, RALGDS, MCCC1, RPL26, PLP2, LARP6, SYNJ2,
AFF3, SNX20, WDR97, ASRGL1, CYB5R1, PEDS1, SMOC1, CREB3L4, KHK, UST, MARCHF9, FOSL1, PPM1M, LSM14B, AKT1, PPM1L, TUT7, ABTB2, E2F5, DNASE1L3, BSPRY, GMEB2, GADD45B, SNRK, RGS14,
ICMT, SLC48A1, CLCC1, MISP, SYVN1, FCMR, VAV1, NHSL1, NCOA1, MGAT2, BRAP, HRH2, MMP15, IL12RB1, MYBPH, ZNF260, PYGB, PPP2CA, DENND4B, RWDD2A, ZNF775, ENTPD6, SMIM7, FCRL6, MAP3K2,
PRKAB1, MARCHF2, QTRT2, FFAR4, TSC22D4, PEDS1-UBE2V1, PTPN1, SIX5, ATG2A, SPATC1, SLX9, CCDC59, DDX19B, SNAP47, CEMP1, KLHL26, ZNF20, NR2F6, GAL3ST4, REPS2, WRNIP1, ATP5F1D, JMJD8, ARHGAP9, KCNK17,
RAC2, PLK3, GPLD1, TNFRSF10A, JMJD6, TBC1D4, PTPRS, FAM110A, LIMD1, DNAJC4, RNF144B, YBX2, RORC, MORN2, TRAIP, TNFSF13, DHDDS, CUX1, GGA2, BRD4, AKAP9, ABCA2, PTGES3L, TRAV5, MEX3D,
CEP128, CDH15, KICS2, SLFN5, LRR1, RIN1, ZZZ3, NDUFAF6
